# regulation of leukocyte cell-cell adhesion (GO:1903037)

Organism: Mus musculus
Source: miEAA, GO Annotations indirect mature

microRNAs (13):
mmu-miR-190a-5p, mmu-miR-297a-5p, mmu-miR-24-3p, mmu-miR-3089-5p, mmu-miR-136-5p, mmu-let-7b-5p, mmu-miR-9-5p, mmu-miR-1195, mmu-miR-692, mmu-miR-149-5p, mmu-miR-363-5p, mmu-miR-15a-5p, mmu-miR-223-3p
